Talipes
Homo sapiens, Rat Genome Database disease ontology annotations

Deformity in which the foot is misaligned with respect to the TALUS in the ANKLE JOINT. While mostly congenital, as in CLUBFOOT, acquired deformities are included. Acquired talipedes are often associated with other foot deformities such as SYNDACTYLY and POLYDACTYLY.

Identifier: DOID:9007152
Synonyms: Talipedes; Talipes Calcaneovarus; Talipes Calcaneus; Talipes Varus
Parent terms: is a Congenital Foot Deformities; is a Foot Deformities, Acquired
Child terms with annotated genes: clubfoot (143); Equinus Deformity (2); Flatfoot (179); Talipes Cavus (66)
Further genes annotated only to more specific terms: 339
Evidence codes: IAGP association of genotype and phenotype

Genes annotated directly (11):
- NALCN (sodium leak channel, non-selective): IAGP from ClinVar PMID:25741868
- ECEL1 (endothelin converting enzyme like 1): IAGP from ClinVar PMID:28492532
- AHDC1 (AT-hook DNA binding motif containing 1): IAGP from ClinVar
- FBN1 (fibrillin 1): IAGP from ClinVar PMID:25741868
- PUF60 (poly(U) binding splicing factor 60): IAGP from ClinVar PMID:25741868
- FGD1 (FYVE, RhoGEF and PH domain containing 1): IAGP from ClinVar PMID:25741868
- SETBP1 (SET binding protein 1): IAGP from ClinVar PMID:25741868
- DLL1 (delta like canonical Notch ligand 1): IAGP from ClinVar
- HAAO (3-hydroxyanthranilate 3,4-dioxygenase): IAGP from ClinVar PMID:25741868
- DYNC2I1 (dynein 2 intermediate chain 1): IAGP from ClinVar PMID:25741868
- ABCC9 (ATP binding cassette subfamily C member 9): IAGP from ClinVar PMID:22608503
